# NONHSAG018213

Organism: Homo sapiens
Source: miEAA, NPInter precursor

microRNAs (2):
hsa-mir-98, hsa-mir-196a-2
